microRNA: gga-miR-1609
Species: Gallus gallus
Database: miRDB v6.0
Method: targets predicted by MirTarget, scored from 50 to 100; a score above 80 is most likely real

Predicted targets, score 80 to 90 (29):
TPGS2 USP49 MYLK MYORG EXOC3L4 LEO1 BCL7A LRTM2 ZFAND2A LRRC47 NEU4 PRR15 AR BCR URM1 RIMS2 PAK1IP1 MAPK14 SPIC CRY2 KHDRBS3 CFAP36 WDR89 SYNGR1 ADA
FAF1 SEC14L5 HSD11B2 IGDCC3

Predicted targets, score 90 to 100 (13):
- BMP8A (bone morphogenetic protein 8a)
- CYTL1 (cytokine like 1)
- MBNL3 (muscleblind like splicing regulator 3)
- MXRA8 (matrix remodeling associated 8)
- SEC14L1 (SEC14 like lipid binding 1)
- SLC1A6 (solute carrier family 1 (high affinity aspartate/glutamate transporter), member 6)
- SOGA1 (suppressor of glucose, autophagy associated 1)
- SPRY1 (sprouty RTK signaling antagonist 1)
- SSH2 (slingshot protein phosphatase 2)
- STRN (striatin)
- SUGP1 (SURP and G-patch domain containing 1)
- TWF2 (twinfilin actin binding protein 2)
- WDSUB1 (WD repeat, sterile alpha motif and U-box domain containing 1)

Transcript models since retired from RefSeq, score 80 or more (24):
XM_004937002, XM_015275439, XM_015278245, XM_015278246, XM_015278247, XM_015278248, XM_015278249, XM_015278253, XM_015278254, XM_015278255, XM_015279341, XM_015279342, XM_015279344, XM_015279345, XM_015286810, XM_015286820, XM_015286826, XM_015288463, XM_015288464, XM_015289832, XM_015290156, XM_015296103, XM_015298876, XM_421634
